ZNF521 (zinc finger protein 521)
Homo sapiens, ChEA3 tissue library, skin

Content: genes co-expressed with the factor in samples of this tissue

Co-expressed genes (300):
ANTXR1, ANGPTL2, MXRA5, TTC28, PRRX1, MFAP4, LAMA4, CYBRD1, DCN, PMP22, PDGFRA, LUM, REV3L, PDGFD, CD302, MMP2, FKBP9, OLFML2B, C1S, IL1R1, MGST3, SGCD, COLEC12, FAP, PLSCR4,
VSTM4, ZEB1, FBXL7, PDZRN3, STAT2, GOLM2, LRRC15, RUNX1T1, DAB2, PDGFRB, GLI3, GASK1B, PRKG1, CPQ, PCYOX1, OLFML3, EML1, TTC3, LRRC32, SGCE, ZCCHC24, CLIP3, SH3BGRL, SEMA5A, ENPP2,
PLXDC1, RP11-290D2.5, OFD1P15Y, FBLN5, SERPING1, NHSL2, C9orf50, PTN, FBLN7, DDR2, PKIG, FNIP1, CXCL12, PARD3B, CTSO, TGFB3, EBF1, ZCCHC14, PDE7B, CD99, CTD-2015H6.2, MAN1A1, TWIST1, COL14A1, SEC31A,
ANKRD10, TCF12, LAMP2, TCF4, ZEB2, JAM2, ARL6IP5, SBF2, PBX1, PCDHGB7, C14orf132, THBS2, GRIA1, DPYSL2, TMEM59, BNIP3L, CRISPLD2, FAM114A1, ANK2, HTR2A, FKBP7, GRPEL2P2, OLFML1, CPED1, ADD3,
MASP1, RP11-493E3.2, NID1, PIEZO2, DCHS1, BDH2, IGSF10, IL6ST, GNG11, JAM3, TMEM119, PCOLCE, ECM2, PARVA, ARSD, LAMA2, RP11-312P21.2, ACVRL1, TGFBR3, ME3, SEC22B, RCAN2, PAM, SLIT3, ARSB,
COL8A2, PKP4P1, LRRN4CL, LEPROT, GEM, PCDH18, GXYLT2, PAMR1, OSR2, HLA-T, TAB3P1, RP4-725G10.3, EEF1A1P2, ROR2, SPOCK1, C1R, PTEN, GUCY1B1, PRXL2C, MME, VCAN, PLEKHH2, RECK, ARMCX1, ZFX,
RP11-702L6.1, FAT4, RP11-118H4.1, DIXDC1, IFITM2, PDGFRL, IGDCC4, FCGRT, SYT11, EID1, RSU1, VAMP5, PDE4A, ADAMTS5, RP11-9D8.1, RP11-353H3.1, EEF1A1P27, KIDINS220, DPP4, RFTN2, ACE, CDON, CTSK, AEBP1, C1QTNF5,
HSPB2-C11orf52, RP11-112N19.2, KANK2, LHFPL6, MMP11, LBH, RPSAP57, CTD-2158P22.1, SPON1, ISLR, EEF1GP1, RP11-553P9.1, JCAD, CDH11, SRPX, BICC1, BACE1, ETV1, S100A4, GLT8D2, MAN1C1, CREBRF, SNX2, PTPRB, EEF1A1P38,
ITIH5, PLPP3, COL6A3, SYNPO2, ADAM12, EEF1A1P28, MRPS16P1, CHP1, SVEP1, SAR1A, EEF1A1P8, AC018738.2, ARHGAP28, ACKR4, ARHGAP20, DLC1, ADGRA2, RGL1, SNX29, ABI3BP, CYP4V2, FBLN1, CUBN, OR7E154P, CCN4,
RP11-26H16.1, EEF1A1P14, PXK, CTAGE16P, KIFAP3, RP11-575C1.1, TMEM98, TIMP2, TK2, JAK1, SDCBP, EEF1A1P36, ZBTB20, PLPP1, RPL21P7, SRP14, NFIX, GALNT16, GNG2, RP11-382N13.4, CASP1, SSPN, RNASE4, GAPDHP64, GAPDHP74,
RP5-988G15.1, RP11-439L8.2, SWAP70, RIPOR3, ITGB1P1, EEF1A1P22, RPL3P11, EPS8, METTL25, QKI, RPS16P9, RBMS3, TMTC1, ENPEP, ARHGEF6, TIA1, POGLUT3, HELZ, VGLL3, MTCO3P13, GPX7, RP11-114H7.1, RPL7P7, SHOX2, ABCA1,
MRGPRF, RP11-288E14.2, CPPED1, GPX1P2, SIK2, AC104634.3, CYP7B1, AMPH, MPDZ, FRS2, SHISAL1, HUNK, EEF1A1P34, TBC1D5, RNF150, FAM171B, SLC9A9, RPL3P7, EEF1A1P29, NCAM1, ADAM33, CTSA, MOXD1, GAPDHP38, PREX2
